# amino acid homeostasis

Organism: Homo sapiens
Source: miEAA, miRPathDB GO Biological process mature

microRNAs (1):
hsa-miR-5683
